# stereocilium shaft

Organism: Canis lupus familiaris
Source: Gene Ontology annotations
Aspect: cellular component
Evidence codes: IBA biological aspect of ancestor; IEA electronic annotation

The shaft comprises the majority of the length of the stereocilium. This region is notable for the extreme stability of actin filaments, which are highly crosslinked into a parallel bundle.

Genes annotated directly (2):
- FCHSD2 (FCH and double SH3 domains 2): located in, IEA
- GRXCR2 (glutaredoxin and cysteine rich domain containing 2): is active in, IBA | located in, IEA

Identifier: GO:0120043
Parent terms: is a cellular anatomical structure; part of stereocilium
